microRNA set: GO0042574 retinal metabolic process
Species: Homo sapiens
Database: miEAA, miRWalk GO mature

microRNAs (19):
hsa-let-7b-5p hsa-miR-106a-5p hsa-miR-10a-5p hsa-miR-124-3p hsa-miR-130b-3p hsa-miR-155-5p hsa-miR-183-5p hsa-miR-193b-3p hsa-miR-196a-5p hsa-miR-19b-3p hsa-miR-21-5p hsa-miR-335-5p hsa-miR-34a-5p hsa-miR-375-3p hsa-miR-590-3p hsa-miR-615-3p hsa-miR-7-5p hsa-miR-9-5p hsa-miR-98-5p
